# regulation of collagen fibril organization

Organism: Sus scrofa
Source: Gene Ontology annotations
Aspect: biological process
Evidence codes: IEA electronic annotation

Any process that modulates the frequency, rate or extent of collagen fibril organization.

Genes annotated directly (2):
- AEBP1 (AE binding protein 1): involved in, IEA
- EFEMP2 (EGF containing fibulin extracellular matrix protein 2): involved in, IEA

Further genes annotated to more specific terms (5):
- CHADL (chondroadherin like)
- COLGALT1 (collagen beta(1-O)galactosyltransferase 1)
- EMILIN1 (elastin microfibril interfacer 1)
- RB1 (RB transcriptional corepressor 1)
- TNXB (tenascin XB)

Identifier: GO:1904026
Synonyms: regulation of collagen fibril organisation; regulation of fibrillar collagen organization
Parent terms: is a regulation of extracellular matrix organization
Regulates: regulates collagen fibril organization
Child terms with annotated genes: negative regulation of collagen fibril organization (2); positive regulation of collagen fibril organization (4)
